Cell type: Polymorphonuclear Leukocyte, Kidney
Species: Mus musculus
Database: CellMarker 2.0
Cell Ontology: CL:0000094
Papers: Representation and relative abundance of cell-type selective markers in whole-kidney RNA-Seq data. Kidney international 2019 (PMID 30826016)
Tissue: Kidney
Condition: normal

Marker genes (4):
- Adgre1 (adhesion G protein-coupled receptor E1): experiment (PMID 30826016)
- Csf3r (colony stimulating factor 3 receptor): experiment (PMID 30826016)
- Itgb2 (integrin beta 2): experiment (PMID 30826016)
- Pram1 (PML-RAR alpha-regulated adaptor molecule 1): experiment (PMID 30826016)
